Organism: Mus musculus
Source: CellMarker 2.0
Tissue: Hair follicle
Condition: normal

Marker genes (6):
- Keratin 15: experiment (PMID 16314569)
- Lhx2 (LIM homeobox protein 2): experiment (PMID 34358453)
- Sox9 (SRY (sex determining region Y)-box 9): experiment (PMID 34358453)
- Nfatc1 (nuclear factor of activated T cells, cytoplasmic, calcineurin dependent 1): experiment (PMID 34358453)
- Krt6a (keratin 6A): experiment (PMID 34358453)
- Ednrb (endothelin receptor type B): experiment (PMID 32755548)

Cell type: Hair follicle cell, Hair follicle
Cell Ontology: CL:0002559
Papers: Distinct Regulatory Programs Control the Latent Regenerative Potential of Dermal Fibroblasts during Wound Healing. Cell stem cell 2020 (PMID 32755548) | Implanted hair follicle stem cells form Schwann cells that support repair of severed peripheral nerves. Proceedings of the National Academy of Sciences of the United States of America 2005 (PMID 16314569) | Troy/Tnfrsf19 marks epidermal cells that govern interfollicular epidermal renewal and cornification. Stem cell reports 2021 (PMID 34358453)
